vanillin
Homo sapiens, DSigDB

Evidence: PubChem bioassay activity

Targets (1):
- ALDH1A1 (aldehyde dehydrogenase 1 family member A1): Potency 14.1254 uM; Potency 25.1189 uM
